Organism: Homo sapiens
Source: Enrichr library Enrichr Users Contributed Lists 2020
Set type: gene lists contributed by users
Resource: https://maayanlab.cloud/Enrichr

Genes (118):
- IGHG4 (immunoglobulin heavy constant gamma 4 (G4m marker))
- GRIA1 (glutamate ionotropic receptor AMPA type subunit 1)
- SRPX2 (sushi repeat containing protein X-linked 2)
- HLA-DQA1 (major histocompatibility complex, class II, DQ alpha 1)
- LTBP2 (latent transforming growth factor beta binding protein 2)
- TENM2 (teneurin transmembrane protein 2)
- MYO1B (myosin IB)
- IFI27L1 (interferon alpha inducible protein 27 like 1)
- RTL8A (retrotransposon Gag like 8A)
- GPIHBP1 (glycosylphosphatidylinositol anchored high density lipoprotein binding protein 1)
- ECM1 (extracellular matrix protein 1)
- PLEKHA5 (pleckstrin homology domain containing A5)
- GSTM1 (glutathione S-transferase mu 1)
- CAPN13 (calpain 13)
- GSTM5 (glutathione S-transferase mu 5)
- SULF1 (sulfatase 1)
- POPDC1 (popeye domain cAMP effector 1)
- GBP2 (guanylate binding protein 2)
- HLA-DQA2 (major histocompatibility complex, class II, DQ alpha 2)
- ITGBL1 (integrin subunit beta like 1)
- NOMO3 (NODAL modulator 3)
- COL6A3 (collagen type VI alpha 3 chain)
- LGALS3BP (galectin 3 binding protein)
- ADAMTS14 (ADAM metallopeptidase with thrombospondin type 1 motif 14)
- SNTG2 (syntrophin gamma 2)
- ME1 (malic enzyme 1)
- OCLN (occludin)
- ROS1 (ROS proto-oncogene 1, receptor tyrosine kinase)
- HRNR (hornerin)
- GBP3 (guanylate binding protein 3)
- CEP126 (centrosomal protein 126)
- ZC3H12B (zinc finger CCCH-type containing 12B)
- DCN (decorin)
- SVIL (supervillin)
- IGHG2 (immunoglobulin heavy constant gamma 2 (G2m marker))
- HLA-DRB4 (major histocompatibility complex, class II, DR beta 4)
- AHNAK2 (AHNAK nucleoprotein 2)
- FAF1 (Fas associated factor 1)
- GBP1 (guanylate binding protein 1)
- PRKX (protein kinase cAMP-dependent X-linked catalytic subunit)
- PLIN3 (perilipin 3)
- FKBP10 (FKBP prolyl isomerase 10)
- ADGRF5 (adhesion G protein-coupled receptor F5)
- TFPI (tissue factor pathway inhibitor)
- DKK1 (dickkopf Wnt signaling pathway inhibitor 1)
- CXCL12 (C-X-C motif chemokine ligand 12)
- COL8A1 (collagen type VIII alpha 1 chain)
- FCGR3B (Fc gamma receptor IIIb)
- CD209 (CD209 molecule)
- FCGR3A (Fc gamma receptor IIIa)
- SIPA1L1 (signal induced proliferation associated 1 like 1)
- NOMO2 (NODAL modulator 2)
- SLC16A7 (solute carrier family 16 member 7)
- SMOC1 (SPARC related modular calcium binding 1)
- COL5A2 (collagen type V alpha 2 chain)
- PCSK5 (proprotein convertase subtilisin/kexin type 5)
- CYP1B1 (cytochrome P450 family 1 subfamily B member 1)
- PCDHGB2 (protocadherin gamma subfamily B, 2)
- SRPX (sushi repeat containing protein X-linked)
- IRX1 (iroquois homeobox 1)
- IGHG1 (immunoglobulin heavy constant gamma 1 (G1m marker))
- TRGC1 (T cell receptor gamma constant 1)
- COL13A1 (collagen type XIII alpha 1 chain)
- PRKY (protein kinase Y-linked (pseudogene))
- RTL8C (retrotransposon Gag like 8C)
- LAMB3 (laminin subunit beta 3)
- GRB10 (growth factor receptor bound protein 10)
- PCDHA7 (protocadherin alpha 7)
- NOMO1 (NODAL modulator 1)
- OXTR (oxytocin receptor)
- RCAN2 (regulator of calcineurin 2)
- CDH5 (cadherin 5)
- SLITRK4 (SLIT and NTRK like family member 4)
- CCDC88C (coiled-coil and HOOK domain protein 88C)
- TMEM132C (transmembrane protein 132C)
- IFI27 (interferon alpha inducible protein 27)
- ADAMTSL1 (ADAMTS like 1)
- PCDHA9 (protocadherin alpha 9)
- HLA-DRB1 (major histocompatibility complex, class II, DR beta 1)
- C4A (complement C4A (Chido/Rodgers blood group))
- GJB2 (gap junction protein beta 2)
- COL1A2 (collagen type I alpha 2 chain)
- PDGFRB (platelet derived growth factor receptor beta)
- TIMP3 (TIMP metallopeptidase inhibitor 3)
- RPS6KA6 (ribosomal protein S6 kinase A6)
- TRPA1 (transient receptor potential cation channel subfamily A member 1)
- NKX6-2 (NK6 homeobox 2)
- MRC2 (mannose receptor C-type 2)
- NOTCH3 (notch receptor 3)
- MOXD1 (monooxygenase DBH like 1)
- GALNT13 (polypeptide N-acetylgalactosaminyltransferase 13)
- C4B_2 (complement component 4B (Chido/Rodgers blood group), copy 2)
- OSMR (oncostatin M receptor)
- CDKN2C (cyclin dependent kinase inhibitor 2C)
- RTL8B (retrotransposon Gag like 8B)
- HLA-DQB1 (major histocompatibility complex, class II, DQ beta 1)
- HLA-DRB3 (major histocompatibility complex, class II, DR beta 3)
- HOXB4 (homeobox B4)
- CCDC8 (coiled-coil domain containing 8 subunit of 3M complex)
- IFI27L2 (interferon alpha inducible protein 27 like 2)
- DDIT4 (DNA damage inducible transcript 4)
- MSL3 (MSL complex subunit 3)
- SCNN1B (sodium channel epithelial 1 subunit beta)
- QPCT (glutaminyl-peptide cyclotransferase)
- TENM3 (teneurin transmembrane protein 3)
- HLA-DQB2 (major histocompatibility complex, class II, DQ beta 2)
- ARSA (arylsulfatase A)
- TRGC2 (T cell receptor gamma constant 2)
- LAMA2 (laminin subunit alpha 2)
- ANPEP (alanyl aminopeptidase, membrane)
- ERRFI1 (ERBB receptor feedback inhibitor 1)
- CD3G (CD3 gamma subunit of T-cell receptor complex)
- S100A10 (S100 calcium binding protein A10)
- GALNT5 (polypeptide N-acetylgalactosaminyltransferase 5)
- NEFL (neurofilament light chain)
- C4B (complement C4B (Chido/Rodgers blood group))
- HLA-DRB5 (major histocompatibility complex, class II, DR beta 5)
- IGHG3 (immunoglobulin heavy constant gamma 3 (G3m marker))

Gene set: atulanand@live.in
